microRNA set: 4931428F04Rik
Species: Mus musculus
Database: miEAA, NPInter mature

microRNAs (10):
mmu-miR-1839-3p, mmu-miR-1961, mmu-miR-202-3p, mmu-miR-29a-3p, mmu-miR-29b-3p, mmu-miR-29c-3p, mmu-miR-6901-5p, mmu-miR-742-3p, mmu-miR-873a-5p, mmu-miR-98-5p
